PMC7681055-ACEL-19-e13226-s014.xlsx-Sheet1-Ryk-independent FOXO3 Targets FOXO3
Homo sapiens, Enrichr library Rummagene transcription factors

Study: PMC7681055
Set type: gene sets mined from supplementary tables of open-access papers
Resource: https://rummagene.com/

Genes (197):
ACKR3, AHDC1, AJUBA, AMER1, ANKZF1, AOPEP, APC2, ARHGAP29, ARHGEF10L, ARSJ, ATP1A2, ATP1A3, B3GNT5, BAHD1, BBC3, BDNF, CAVIN1, CCDC17, CCDC177, CCDC28A, CCN1, CHAC2, CHST4, CIRBP, CMPK2,
COA7, COL6A1, COL6A2, COL9A3, CRB2, CREB3L4, CSF1, DCLRE1B, DDIT4L, DIRAS2, DISP3, DUSP7, EDN1, EIF1, EIF4EBP1, EN2, EPHA2, F3, FABP3, FAM110B, FAM171A2, FASN, FAXDC2, FBLN2, FBXO32,
FGF18, FGF2, FLNA, FLRT3, FOXB1, GABRE, GBP1, GBP2, GBP3, GNB3, H1-10, H2AC4, H2AC8, HARBI1, HAS3, HCCS, HES1, HEXIM1, HPCAL1, HSPG2, IER5, IGFBP3, IL1A, ING4, JCAD,
JPH2, JUN, KBTBD8, KCNJ16, KCNJ2, KDM4B, KLHDC7A, LAMA5, LATS2, LGALSL, LIG4, LIN28A, LRATD1, LRATD2, LRRC4, LRRTM1, LSMEM1, LTBP4, LZTS1, MALT1, MAT2A, MCPH1, MIB2, MKNK2, MRPS17,
MTF2, MYCN, MYLIP, N4BP3, NABP1, NCOR2, NEURL1B, NOL4L, NUAK1, NUP210, OCSTAMP, OSER1, PALMD, PBXIP1, PDP1, PDP2, PHF23, PHOX2A, PINK1, PLAUR, PLEC, PLK2, PLXNA1, PPARGC1B, PPRC1,
PRICKLE1, PROCA1, PTPRU, PTS, RAB11FIP5, RAB20, RABGGTB, RAPGEF5, RBM12, RBM12B, RBM48, RBMX, RETREG3, RFXAP, RGS4, RNASEL, RND1, RNF217, RNF43, RUNDC1, RUSC2, S1PR5, SAMTOR, SDHAF2, SELENOP,
SEMA6B, SERTAD3, SLC16A6, SLC25A34, SLC35G1, SLITRK1, SLITRK5, SLU7, SMG9, SORCS2, SOSTDC1, SOWAHC, SOX21, SPACA6, SPRED3, SPRTN, SSUH2, SUN2, SYDE2, SYTL1, TAF5L, TEFM, TEX30, TGIF1, TIAM2,
TIFA, TLR4, TMEM100, TMEM178A, TMEM200C, TMEM86A, TNFAIP3, TNFRSF11B, TNFRSF21, TRIM32, TRIM47, TRPV3, TTC9, ULK1, WDR97, WSB2, ZBTB2, ZBTB38, ZHX1, ZMYND10, ZNF583, ZNF670
